# neuron-neuron synaptic transmission

Organism: Danio rerio
Source: Gene Ontology annotations
Aspect: biological process
Evidence codes: IBA biological aspect of ancestor; IMP mutant phenotype

The process of synaptic transmission from a neuron to another neuron across a synapse.

Genes annotated directly (2):
- hcn1 (hyperpolarization activated cyclic nucleotide gated potassium channel 1): acts upstream of or within, IMP PMID:21289170
- pnoca (prepronociceptin a): involved in, IBA

Identifier: GO:0007270
Parent terms: is a chemical synaptic transmission
